Gene set: PMC7093963-12915 2020 764 MOESM3 ESM.xlsx-Up Regulated-Gene
Species: Homo sapiens
Database: Enrichr library Rummagene signatures
Study: PMC7093963
Set type: gene sets mined from supplementary tables of open-access papers
Resource: https://rummagene.com/

Labelled up (146):
ZNF292 CRYAB IGFL3 SUSD2 ALPK2 MYO1A COL1A1 RGS17 COL5A2 ARHGAP23 FABP4 CCND3 PLK2 ACKR3 FLRT3 CPEB4 TOGARAM2 CLIP4 PAPPA PPP1R3C CDC42EP2 CRB1 GLI2 PDE10A LIMS2
DMAP1 GLDC EPB41L1 ZNF107 MMP28 IGFL4 LUM MATN2 INKA2 DCN ADAMTS1 JAK2 TNS2 RYR3 OLFML1 ESR1 SEMA3C SCARA3 ZNF732 GAB2 ZNF716 ITM2C SEMA6D PRG4 UPK3B
IGFL2 ZNF91 ZNF208 VWA5A ADGRD1 BRCA2 EPB41L3 ZDHHC11B RBAK MDGA1 SH3RF1 SDR16C5 ZNF284 ZNF641 TM4SF1 ZNF90 ZNF729 CCN2 TP53INP1 CD59 TPPP PDE2A CDH11 SYT15B VSIR
EDN1 SYT15 EME2 SAT1 ANKRD1 ZNF722 ARHGEF37 ZNF708 ABCB1 ZDHHC11 COL17A1 IGFBP3 DAB2 ADRB2 DOCK8 FAT4 COL11A1 MAP1B ZNF735 PRR12 CD101 H1-2 DNAH1 TSPAN3 PZP
COL3A1 ZNF506 IL2RG ZNF595 MAPK8IP3 ANKRD12 ZNF718 AGR2 LGALS8 ZNF490 ANKRD33B CDC42EP3 CCDC54 ZNF117 KIAA1217 PLSCR4 KRT13 HTRA1 SPINK13 ZNF728 EDIL3 PLAC8 PTK2B ZFP82 DAGLA
PXDN OASL COL25A1 ZNF726 SESN3 ZNF679 NAGK RANBP3L SMARCD3 PLEKHS1 ZNF221 ZNF486 GAB4 SUCNR1 ZNF99 SORCS2 MAN1A1 IGSF10 GJA5 ATP6V0A4 PLXNB1
